microRNA set: NONHSAG026416
Species: Homo sapiens
Database: miEAA, NPInter mature

microRNAs (13):
hsa-miR-141-3p, hsa-miR-184, hsa-miR-19b-1-5p, hsa-miR-200a-5p, hsa-miR-219a-5p, hsa-miR-25-3p, hsa-miR-31-5p, hsa-miR-363-5p, hsa-miR-367-3p, hsa-miR-431-5p, hsa-miR-4782-5p, hsa-miR-92a-1-5p, hsa-miR-92b-3p
